microRNA set: Schwann cell proliferation (GO:0014010)
Species: Mus musculus
Database: miEAA, GO Annotations indirect mature

microRNAs (44):
mmu-let-7a-5p, mmu-let-7b-5p, mmu-let-7c-5p, mmu-let-7d-5p, mmu-let-7e-5p, mmu-let-7f-5p, mmu-let-7g-5p, mmu-let-7i-5p, mmu-miR-103-3p, mmu-miR-1199-5p, mmu-miR-128-3p, mmu-miR-137-3p, mmu-miR-138-5p, mmu-miR-149-5p, mmu-miR-15a-5p, mmu-miR-17-5p, mmu-miR-185-5p, mmu-miR-1894-5p, mmu-miR-1943-5p, mmu-miR-1961, mmu-miR-200a-3p, mmu-miR-202-3p, mmu-miR-203-5p, mmu-miR-223-3p, mmu-miR-24-3p,
mmu-miR-301b-3p, mmu-miR-3072-3p, mmu-miR-324-3p, mmu-miR-344d-3p, mmu-miR-344e-3p, mmu-miR-3473a, mmu-miR-3473c, mmu-miR-34b-5p, mmu-miR-363-5p, mmu-miR-410-3p, mmu-miR-434-3p, mmu-miR-541-5p, mmu-miR-680, mmu-miR-690, mmu-miR-741-3p, mmu-miR-758-3p, mmu-miR-882, mmu-miR-9-5p, mmu-miR-98-5p
